Gene set: protein localization to plasma membrane
Species: Homo sapiens
Database: Harmonizome dataset GO Biological Process Annotations 2025
Description: A process in which a protein is transported to, or maintained in, a specific location in the plasma membrane. (Gene Ontology, GO_0072659)
Link: http://amigo.geneontology.org/amigo/term/GO:0072659
Set type: biological process
Association: gene-biological process associations from curated gene annotations
Measurement: association by literature curation

Genes (133):
AFDN, TSPAN14, NECTIN3, PALS1, DENND4C, ZDHHC7, MRAP, IKBKB, ZDHHC22, NHERF4, TMEM88, LRP6, PACSIN1, ATP1B1, PPIL2, KCNIP4, SYCP2, WNK3, EHD1, ZDHHC4, EMP2, INPP5K, RAB13, EFR3A, S100A10,
GORASP1, EPHA2, ZFYVE27, ROCK1, ITGB1BP1, SCN3B, RAB11A, DLG1, ANK3, PKP3, FLNA, HYCC1, PRAM1, DPP6, MRAP2, CRB3, PLEKHF1, ARF6, TNIK, TNFRSF1A, KCNIP3, TTC7A, TSPAN15, EHD4, RAPGEF2,
RAP1A, GAS6, RAB8A, ROCK2, RAP2A, HYCC2, PACS2, RAMP3, JUP, FZR1, PRKCI, PDZK1, NKD2, GAK, DPP10, TSPAN33, EHD2, WDR72, RAB10, CAV3, MYO5A, PIGW, SEC16A, GORASP2, GPR158,
NHERF2, FLOT1, STXBP1, ANK2, SPTBN4, F11R, CACNB3, TMEM150A, ZDHHC3, ATP1B3, PKP2, PACS1, RAPGEF6, FYB2, C2CD5, PRPH2, RDX, BSG, PRKCZ, PIP5K1A, HSP90B1, CCDC88A, PTCH1, SLMAP, ADIPOQ,
ZDHHC2, EZR, EPB41L3, RAMP2, ABCA12, ACTN2, TESC, FLOT2, CLASP2, TRARG1, RAB34, ZDHHC5, CD81, NHERF1, ZDHHC23, CACNB2, TMED2, EFR3B, KCNB2, ANK1, FCHO2, RAMP1, TNF, MAP7, TTC7B,
TSPAN5, SMURF1, SPTBN1, FYB1, FGF13, P2RY1, KCNB1, EHD3
